Organism: Homo sapiens
Source: Harmonizome dataset COSMIC Cell Line Gene Mutation Profiles
Set type: cell line
Association: gene-cell line associations by mutation of gene in cell line
Measurement: gene mutation by data aggregation

Genes (1422):
A2M, AAAS, AASDH, ABCA12, ABCA3, ABCA8, ABCC9, ABCG5, ABHD17B, ACACB, ACAT2, ACKR5, ACSM1, ACSM2B, ACSS3, ACTL6B, ADAM18, ADAM22, ADAM28, ADAM29, ADAM32, ADAM9, ADAMTS18, ADAMTS19, ADAMTS3,
ADAMTS5, ADCY10, ADCY8, ADD3, ADGB, ADGRD1, ADGRF2P, ADGRG4, ADGRG5, ADGRL3, ADGRV1, ADH1B, ADH7, AFDN, AFF2, AGFG2, AGTR1, AHDC1, AIF1, AKAP3, AKR1C8, ALAS2, ALDH18A1, ALG5, ALKBH1,
ALLC, ALMS1, ALPK1, AMER3, AMFR, AMOTL1, AMTN, ANGPTL6, ANK3, ANKFN1, ANKRD11, ANKRD26, ANKRD30B, ANKRD36C, ANTXR1, AOAH, AOC2, AOX1, AP4E1, AP5Z1, APBA1, APBA3, APOB, APOBEC3A, APOD,
ARFGEF2, ARHGAP10, ARHGAP17, ARHGAP29, ARHGAP36, ARHGAP42, ARHGDIB, ARHGEF16, ARHGEF18, ARID1B, ARL13B, ARL3, ARRB1, ASCC2, ASIC3, ASPA, ASXL3, ATCAY, ATG9B, ATOX1, ATP12A, ATP13A5, ATP2B2, ATP2C1, ATP7B,
ATP8A2, ATP8B1, ATPSCKMT, ATR, AZU1, B9D2, BANK1, BAZ1A, BCAN, BCKDHA, BCL9L, BCLAF1, BCS1L, BEND4, BIN1, BIRC7, BLTP3B, BMP2, BMP5, BMPER, BMS1, BPIFB2, BPTF, BRD10, BRINP3,
BRPF1, BRPF3, BRWD1, BTN3A3, C1QTNF2, C1S, C2CD3, C7, CABS1, CACNA1C, CACNA1F, CACNA1G, CACNA2D4, CACNB4, CADM2, CADM3, CALCR, CALCRL, CALN1, CAMTA2, CARD11, CARD6, CARMIL1, CASP14, CASZ1,
CATSPER2, CATSPERB, CBLIF, CCAR1, CCDC122, CCDC125, CCDC138, CCDC148, CCDC163, CCDC27, CCDC33, CCDC87, CCL20, CCNB2, CCNK, CCNL2, CCR1, CD163, CD226, CD93, CDCA2, CDCP2, CDH10, CDH17, CDH18,
CDH2, CDH20, CDH22, CDH26, CDH5, CDH7, CDH8, CDHR2, CDKN2A, CDYL, CEACAM18, CEACAM5, CEACAM6, CENPE, CEP44, CERS2, CETN2, CFAP100, CFHR5, CFI, CFTR, CGNL1, CHAT, CHD5, CHD7,
CHD9, CHI3L2, CHL1, CHST9, CHSY3, CLCA1, CLCN6, CLDN22, CLEC18C, CLEC4A, CLEC4F, CLIP1, CLMN, CLSTN1, CLSTN2, CLSTN3, CMYA5, CNGA4, CNNM2, CNOT6L, CNTN1, CNTN5, CNTNAP2, CNTNAP4, CNTNAP5,
COL11A2, COL12A1, COL14A1, COL18A1, COL19A1, COL20A1, COL22A1, COL4A2, COL5A1, COL5A3, COL6A3, COL6A6, COL7A1, COL9A1, COL9A3, COPS7B, CORO1B, CORO2B, CPAMD8, CPED1, CPLANE2, CPS1, CPTP, CPXM2, CPZ,
CR1, CRLS1, CRTC1, CRYAA, CRYBG2, CRYBG3, CRYM, CSMD1, CSMD2, CSMD3, CTTNBP2, CUL5, CUL9, CUX2, CWH43, CXADR, CXCL6, CYB5R4, CYLC2, CYP26B1, CYP2C8, CYP2E1, CYP3A4, CYP4F12, CYP4F22,
CYP4X1, CYTH2, DAXX, DBH, DBX2, DCAF10, DCHS2, DCLK2, DCUN1D2, DCX, DDX20, DDX41, DDX60, DDX60L, DENND6A, DET1, DGAT1, DHCR24, DHRS9, DHX38, DIDO1, DLG5, DMBT1, DMXL1, DNAH10,
DNAH17, DNAH3, DNAH5, DNAH8, DNAH9, DNMBP, DNTTIP1, DOCK11, DOCK3, DOCK7, DOP1B, DOT1L, DPP8, DPY19L2, DPYD, DPYS, DQX1, DRC7, DSC3, DSEL, DSG1, DTHD1, DTX3L, DUOXA2, DUS4L,
DUSP13B, DUSP22, DUSP26, DUXA, DYNC2I1, DYSF, DZANK1, DZIP1, E2F1, ECE2, ECEL1, ECT2, EEF1DP1, EEF2K, EEFSEC, EFCAB3, EFCAB6, EFEMP1, EHD1, ELF1, ELOA3P, ELP1, ELSPBP1, EMCN, ENOX2,
ENTPD3, EP400, EPB41L4A, EPG5, EPHB3, EPOR, EPX, ERAL1, ERC2, ERCC6L, ERCC8, ERG, ERH, ESCO1, ESRP1, ESRRG, F13A1, F13B, F2R, FAAH2, FAM110B, FAM133B, FAM135B, FAM153A, FAM181A,
FAM182B, FAM184A, FAM3B, FAM78A, FAT3, FAT4, FBLN5, FBN2, FBN3, FBXL7, FBXO25, FBXO40, FBXO42, FBXO5, FCGBP, FCGR1A, FCHO1, FECH, FER1L6, FES, FGD1, FGD2, FGF5, FGFBP1, FGFR4,
FIGNL1, FLNB, FLNC, FLRT2, FLT3, FLT4, FMN1, FMN2, FMNL3, FMO2, FNDC1, FOXI1, FOXK1, FOXL2, FOXP2, FPGT, FPR2, FPR3, FRAS1, FREM1, FRG2, FRG2C, FRMPD3, FRY, FRYL,
FSCN1, FSCN3, FSD1, FUT9, FYB1, FYN, FZR1, GABRB2, GABRB3, GABRG1, GABRG2, GADL1, GALK2, GALNT13, GALNT5, GAP43, GARIN3, GAS2L3, GATA3, GCH1, GDNF, GDPD2, GEMIN5, GFRAL, GGA2,
GH2, GHR, GIMAP4, GIMAP6, GINS3, GIPC3, GJA10, GLDN, GLI2, GLI3, GLIS3, GLRB, GLYATL3, GNA11, GNAZ, GNL3, GNPAT, GOLGA6L2, GOLGB1, GP6, GPCPD1, GPR119, GPR135, GPR139, GPR141,
GPR156, GPR39, GPR63, GPR83, GPRC6A, GPRIN1, GPSM3, GRB7, GREB1L, GRIA1, GRIA2, GRID2, GRIN2B, GRM8, GRTP1, GRWD1, GRXCR1, GTF2A1L, GTPBP2, GTSE1, GUCY1A1, GYPB, H1-1, HACL2, HADH,
HAVCR2, HCAR3, HEATR5A, HECTD1, HECW2, HELZ, HEMGN, HEPH, HERC1, HERC5, HHATL, HHLA2, HIBADH, HIC2, HIF3A, HIVEP3, HJURP, HK1, HK2, HLA-B, HLA-C, HLA-DQA1, HLA-DQA2, HLA-DRB1, HNF4G,
HNRNPCL1, HOXB6, HPCA, HPS5, HSD17B4, HSD3B1, HSPA13, HTR7, HTT, HYAL4, HYDIN, HYOU1, ICAM1, IDO1, IFIT1B, IFT140, IGSF22, IGSF5, IGSF9B, IL12RB1, IL1RAPL2, IL27, IL33R, IL36A, IL37,
IL38, IL4R, INA, INHBA, INPP5B, INPP5J, INS-IGF2, INSC, INTS6, IPO13, IQCJ, IQCJ-SCHIP1, IQCK, IQGAP3, IRF2, IRGC, IRX4, ISM2, ITGA2, ITGAX, ITGB6, ITIH4, ITPR1, ITPR2, IZUMO1,
JAKMIP1, JCAD, JMJD7, JMJD7-PLA2G4B, JMJD8, KALRN, KANSL3, KARS1, KAT8, KCND3, KCNH5, KCNH6, KCNH7, KCNJ3, KCNK5, KCNMA1, KCNMB3, KCNN1, KCNQ5, KCNU1, KCNV1, KDM3B, KHDRBS2, KIAA0586, KIAA1671,
KIF16B, KIF18B, KIF21B, KIF26B, KIF2B, KIR2DL3, KIR3DL1, KIR3DL2, KL, KLB, KLF3, KLF9, KLHDC7A, KLHL18, KLHL22, KLHL32, KLK3, KMT2C, KMT2D, KPNA7, KRT1, KRT31, KRT33B, KRT34, KRT39,
KRT4, KRTAP10-11, KRTAP13-4, KRTAP15-1, KRTAP4-16, KSR1, KSR2, L2HGDH, L3MBTL4, LAMA1, LAMA2, LAMA3, LAMA5, LAX1, LCT, LDLR, LDLRAD3, LEMD3, LEPR, LGMN, LIF, LIG4, LILRA1, LILRA2, LILRA5,
LIPH, LLGL1, LMLN, LMTK2, LMTK3, LPA, LPAR3, LPO, LRCH2, LRCH4, LRFN2, LRFN4, LRP10, LRP1B, LRP2, LRRC15, LRRC20, LRRC32, LRRC4C, LRRC55, LRRC56, LRRFIP1, LSS, LTA, LTB4R2,
LTBP2, LTN1, LYVE1, LZTR1, MAB21L3, MACC1, MACROH2A1, MAEA, MAEL, MAGEA5P, MAGEC1, MAOB, MAP3K4, MARCO, MAST4, MASTL, MAU2, MAVS, MBNL3, MBTPS1, MCM3AP, MCM9, MCTP2, MDN1, ME2,
MED23, MEI1, MESP2, MFF, MFNG, MFSD11, MGA, MGAM, MIPEP, MLLT6, MLXIP, MMD2, MMP2, MMP24, MMP28, MMP8, MMRN2, MOCS1, MOV10L1, MPG, MPPED1, MRC2, MRGPRX1, MRM1, MROH2B,
MRPL58, MRRFP1, MSN, MSR1, MTHFR, MTMR14, MTMR3, MTNR1A, MUC12, MUC16, MUC17, MUC19, MUC3A, MUC3B, MUC4, MUC5AC, MUC5B, MUSK, MXRA5, MYBL2, MYBPC2, MYH1, MYH10, MYH11, MYH13,
MYH14, MYH2, MYH3, MYH4, MYH6, MYLK2, MYO10, MYO15A, MYO18B, MYO19, MYO5B, MYO6, MYO7A, MYO7B, MYO9B, MYOF, MYOM1, MYOM2, MYPOP, NAALADL2, NACA, NAV2, NBAS, NBEA, NBEAL1,
NBL1, NCAM1, NCAM2, NCAN, NCKAP5, NCOA6, NCOR2, NDST3, NECAB2, NEDD4L, NEXMIF, NFATC1, NFATC2, NFIA, NFIX, NGF, NGFR, NHSL2, NIBAN2, NIBAN3, NLRP1, NLRP11, NLRP13, NLRP3, NLRP7,
NLRP8, NMUR2, NOL6, NOMO3, NOS1, NOS3, NOTCH3, NOTO, NPAS3, NPHS1, NPM2, NR2E1, NR2F1, NRAS, NRP1, NRXN3, NSD1, NSD3, NSUN2, NT5M, NTRK1, NUAK1, NUAK2, NUDT12, NUDT3,
NUP37, NUTM2G, NWD1, NYNRIN, OAS2, OAS3, OBSCN, ODAD1, ODF2, OLFML3, OPN4, OR10A4, OR10A5, OR10H2, OR10Q1, OR13G1, OR14A16, OR1D5, OR2A2, OR2B11, OR2B2, OR2F1, OR2L13, OR2L1P, OR2L8,
OR2M7, OR2T2, OR2T34, OR2T4, OR2V2, OR4C3, OR4C46, OR4C5, OR4E2, OR4M1, OR4Q3, OR51A7, OR51B5, OR51M1, OR51Q1, OR51T1, OR52A5, OR52I2, OR52R1, OR5H2, OR5P3, OR5T2, OR6C2, OR6V1, OR6X1,
OR7C2, OR9G4, OSMR, OSR2, OTOA, OTOF, OTOL1, OTOP3, OTOS, P2RY10, P3H1, P4HB, PACS2, PADI3, PAK4, PAK5, PAPOLG, PAPSS2, PARM1, PARP12, PASD1, PASK, PATJ, PCDH15, PCDH17,
PCDHAC1, PCDHB11, PCDHB16, PCDHB18P, PCDHB5, PCDHGA3, PCK1, PCLO, PCSK1, PCSK5, PDE2A, PDILT, PDZD8, PEG3, PFKL, PGM5, PGS1, PHF2, PHLDB2, PID1, PIGO, PIK3C2A, PIKFYVE, PKD1, PKHD1,
PKHD1L1, PKLR, PKN1, PKNOX1, PLA2G4A, PLA2G4D, PLA2R1, PLAC1, PLAT, PLAU, PLB1, PLCB2, PLEKHA4, PLEKHG2, PLEKHG5, PLEKHM1, PLG, PLIN3, PLPP2, PLPP7, PMPCB, PNMA8A, PNN, PNP, PNPLA1,
PODXL2, POFUT3, POLQ, POM121, POM121L12, POTEC, POTEI, PPARGC1B, PPFIA2, PPID, PPIL2, PPP1R13B, PPP1R16A, PPP1R3A, PPP2R1B, PPP3CA, PPP4R3B, PPP4R4, PRAME, PRAMEF12, PRDM10, PRDX1, PREP, PRG2, PRICKLE2,
PRIMPOL, PRKCH, PRKD3, PRKDC, PRKG2, PRMT8, PROKR1, PRORP, PRP4K, PRPF19, PRR11, PRR14L, PRSS22, PRSS35, PRSS54, PRUNE2, PSD, PSG6, PSMA4, PSMG2, PTCD2, PTGFR, PTK2B, PTK7, PTMA,
PTPRJ, PTPRO, PTPRT, PUM1, PURG, PXDN, PXDNL, QRICH2, QSER1, RAB11FIP2, RAB22A, RAB44, RABEP2, RAD23A, RAD54L2, RAMP3, RAPGEF5, RASSF2, RBFOX1, RBM12, RBM14, RBP3, RCOR2, RECQL4, REG1B,
RELN, RENBP, RGMB, RGS7, RIC3, RIMBP2, RIPPLY2, RNF10, RNF139, RNF17, RNF217, RNF38, RNPEP, ROBO2, ROBO3, ROCK2, ROPN1B, RP1, RP1L1, RPAP1, RPE65, RPGR, RPS27A, RPS6KB1, RPS6KL1,
RRAGC, RSBN1, RSBN1L, RSPH10B2, RTL9, RTN1, RUBCN, RUNDC3B, RUNX2, RYR1, RYR3, SACK1B, SACS, SAE1, SAGE1, SALL1, SAMD15, SARDH, SBK1, SCAI, SCAND3, SCAP, SCG5, SCIN, SCN10A,
SCN11A, SCN2A, SCN5A, SCN7A, SCN9A, SCNN1D, SCUBE1, SDC1, SDK1, SDK2, SDR39U1, SEC16B, SEC24B, SELENOF, SEMA4B, SEMA6C, SEMG2, SENP3, SENP5, SEPTIN12, SERINC2, SERPINA12, SERPINA3, SERPINB11, SERPINB6,
SETX, SF3A1, SFTPA2, SGIP1, SH3PXD2B, SH3RF1, SHANK2-AS3, SHB, SHC3, SIDT1, SIGLEC10, SIGLEC12, SIGLEC6, SIK1, SIRPB1, SIT1, SKAP2, SKIC3, SLC10A2, SLC12A1, SLC12A5, SLC12A7, SLC13A2, SLC13A4, SLC16A10,
SLC16A14, SLC16A7, SLC17A2, SLC18A1, SLC22A24, SLC22A25, SLC22A3, SLC22A6, SLC25A22, SLC25A37, SLC26A8, SLC28A1, SLC2A5, SLC30A3, SLC34A2, SLC37A1, SLC38A11, SLC44A2, SLC6A13, SLC71A1, SLC7A13, SLC7A8, SLC8A2, SLC8A3, SLC9A4,
SLC9A9, SLC9C1, SLCO1B3, SLCO4C1, SLCO6A1, SLFN12L, SLIT2, SLITRK1, SLITRK6, SMARCA5, SMC1B, SMC3, SMCHD1, SMPDL3B, SNAP91, SNAPC4, SNRPN, SNTG1, SNTG2, SNX13, SNX20, SOBP, SORCS2, SORCS3, SORL1,
SOWAHA, SPATA31D1, SPATA31D4, SPATA8, SPEF2, SPEN, SPHKAP, SPMAP2, SPTLC3, SRCIN1, SREBF2, SRRM1, SSC5D, ST14, ST6GAL2, ST6GALNAC1, STAC2, STAG3, STAM2, STAT1, STK31, STK38L, STON1-GTF2A1L, STRBP, STRN,
STXBP2, STXBP5L, SUGP1, SULF1, SUPT6H, SUSD2, SVEP1, SVIL, SVOPL, SYNE1, SYT10, SYT11, SYT16, SYT9, TACC1, TACC2, TAF3, TAF4, TANC2, TAOK2, TAOK3, TBC1D14, TBC1D25, TBL3, TBR1,
TBX15, TBX18, TBX19, TDRD5, TECTB, TEKTL1, TENM1, TENM4, TENT4A, TEX14, TFDP3, TG, TGM6, THAP6, THNSL1, THRB, THSD7B, THUMPD2, TKTL2, TLE2, TLL1, TLN1, TLN2, TLR4, TLR6,
TLR7, TLX1, TLX3, TM6SF1, TMBIM6, TMC2, TMC5, TMEM130, TMEM134, TMEM184A, TMEM200A, TMEM38B, TMOD2, TMPRSS11E, TMPRSS6, TMTC4, TNFRSF10D, TNFRSF11B, TNFSF14, TNPO3, TNS1, TNXB, TOGARAM1, TOM1, TOR1A,
TP53, TP53BP1, TPTE, TRAF1, TRAF2, TRAF7, TRAPPC12, TRAPPC3L, TRAPPC6B, TREH, TREM1, TREML4, TRIM16L, TRIM58, TRIO, TRIOBP, TRPC3, TRPM1, TRPM6, TRPM7, TRRAP, TSC22D1, TSKS, TSPAN19, TTBK1,
TTC16, TTC21B, TTC6, TTN, TUBA3E, TULP4, TYRP1, UBE2D1, UBE3D, UBR2, UGT1A3, UGT2A1, UGT2B15, UGT2B4, UGT2B7, UGT3A1, UGT8, UNC13A, UNC13B, UNC13C, UNC5D, UNC79, UNC80, UPK3A, URGCP,
USH1C, USP19, USP41P, USP43, USP47, USP6, UTP14C, VCAM1, VCAN, VCP, VCX, VCX2, VEGFA, VIM, VPREB1, VPS13B, VPS13C, VPS8, VRTN, VWA3A, VWA5B2, VWC2L, VWDE, VWF, WDR19,
WDR87, WLS, WNT6, WSCD1, WSCD2, XG, XIRP1, XIRP2, XKR6, XKR7, XPNPEP1, YBEY, YTHDF1, ZBTB2, ZBTB22, ZBTB9, ZCWPW1, ZDBF2, ZDHHC14, ZDHHC2, ZFAT, ZFC3H1, ZFHX2, ZFHX4, ZFP3,
ZFPM2, ZIM2, ZKSCAN2, ZMAT3, ZMYND19, ZNF106, ZNF117, ZNF136, ZNF181, ZNF208, ZNF229, ZNF268, ZNF277, ZNF28, ZNF284, ZNF292, ZNF318, ZNF335, ZNF350, ZNF479, ZNF483, ZNF490, ZNF516, ZNF534, ZNF541,
ZNF555, ZNF583, ZNF585B, ZNF599, ZNF641, ZNF683, ZNF70, ZNF725P, ZNF729, ZNF799, ZNF812P, ZNF831, ZNF839, ZNF879, ZNF93, ZNF98, ZNF99, ZPLD1, ZSCAN12, ZSCAN5B, ZSCAN5DP, ZSWIM3

Set: IPC-298
